GO term: phosphatidylinositol-4,5-bisphosphate 5-phosphatase activity
Species: Danio rerio
Database: Gene Ontology annotations
Description: Catalysis of the reaction: 1-phosphatidyl-1D-myo-inositol 4,5-bisphosphate + H2O = 1-phosphatidyl-1D-myo-inositol 4-phosphate + phosphate.
Identifier: GO:0004439
Synonyms: PI(4,5)P2 5-phosphatase activity
Parent terms: is a phosphatidylinositol phosphate 5-phosphatase activity; is a phosphatidylinositol-4,5-bisphosphate phosphatase activity
Aspect: molecular function
Evidence codes: IBA biological aspect of ancestor; IEA electronic annotation; IMP mutant phenotype

Genes annotated directly (8):
- inpp5b (inositol polyphosphate-5-phosphatase B): enables, IBA
- inpp5e (inositol polyphosphate-5-phosphatase E): enables, IEA; IBA
- inpp5ja (inositol polyphosphate-5-phosphatase Ja): enables, IEA
- inpp5jb (inositol polyphosphate-5-phosphatase Jb): enables, IEA; IBA
- inpp5ka (inositol polyphosphate-5-phosphatase Ka): enables, IBA
- inpp5kb (inositol polyphosphate-5-phosphatase Kb): enables, IBA
- ocrl (OCRL inositol polyphosphate-5-phosphatase): enables, IMP PMID:22210625; IEA; IBA
- synj1 (synaptojanin 1): enables, IEA; IBA
